# dre-miR-430b

Organism: Danio rerio
Source: miRecords validated targets

Validated targets (1):
- ndr1 (nodal-related 1): PMID 17761850
